Organism: Homo sapiens
Source: Gene Ontology annotations
Aspect: biological process
Evidence codes: ISS sequence or structural similarity

Genes annotated directly (1):
- CELSR1 (cadherin EGF LAG seven-pass G-type receptor 1): acts upstream of or within, ISS

GO term: orthogonal dichotomous subdivision of terminal units involved in lung branching morphogenesis
The process in which a lung bud bifurcates perpendicular to the plane of the previous bud.
Identifier: GO:0060488
Synonyms: perpendicular dichotomous subdivision of terminal units involved in lung branching morphogenesis
Parent terms: is a dichotomous subdivision of terminal units involved in lung branching
